microRNA set: Pdc
Species: Mus musculus
Database: miEAA, miRTarBase mature

microRNAs (2):
mmu-miR-463-3p, mmu-miR-881-3p
